histone H4K8 acetyltransferase activity
Candida albicans SC5314, Gene Ontology annotations

Catalysis of the reaction: acetyl-CoA + histone H4 L-lysine (position 8) = CoA + histone H4 N6-acetyl-L-lysine (position 8).

Identifier: GO:0043996
Synonyms: histone acetylase activity (H4-K8 specific); histone acetyltransferase activity (H4-K8 specific); histone lysine N-acetyltransferase activity (H4-K8 specific)
Parent terms: is a histone H4 acetyltransferase activity
Aspect: molecular function
Evidence codes: IEA electronic annotation

Genes annotated directly (1):
- HAT1 (histone acetyltransferase catalytic subunit): enables, IEA
